Organism: Homo sapiens
Source: Harmonizome dataset COSMIC Cell Line Gene CNV Profiles
Set type: cell line
Association: gene-cell line associations by copy number variation of gene across cell lines
Measurement: copy number variation by microarray

High copy number (153):
GABARAP, ACADVL, LRRC37B, TNK1, SUZ12, TMEM102, SLC35G6, PLSCR3, ZNF207, ZBTB4, TNFSF12-TNFSF13, ARGFXP2, EIF5A, TNFSF12, KCTD11, CHRNB1, CTDNEP1, ALOX12P2, WRAP53, SNORA48, SPEM2, C17orf75, CD68, SENP3, TNFSF13,
FGF11, RHOT1, TMEM95, GPS2, MIR324, NLGN2, NEURL4, ELP5, PHF23, SPEM1, YBX2, PSMD11, SLC2A4, TMEM256, RHBDL3, SH3GL1P1, SNORD10, DVL2, CLDN7, MIR632, ACAP1, POLR2A, SENP3-EIF4A1, EFNB3, ASGR1,
ASGR2, CLEC10A, LEFTY2, LEFTY1, MIR497HG, LOC100506713, ENAH, ALOX12, SLC16A13, H3-3A, SLC16A11, SRP9, RNASEK-C17orf49, EPHX1, LBR, TMEM63A, PYCR2, SDE2, MIR497, H3P6, ACBD3, BCL6B, DLG4, DNAH14, LIN9,
MIXL1, UTP6, PSEN2, COPRS, ITPKB, PARP1, STUM, SEMA3A, SEMA3E, PCLO, ELAPOR2, GRM3, CACNA2D1, SNORA67, DIAPH2, RPA4, TP53, ATP1B2, SHBG, FXR2, SAT2, DNAH2, SOX15, MPDU1, CYLC1,
APOOL, FAM133A, RPS6KA6, SATL1, UBE2DNL, IL1RAPL2, PCDH11X, NAP1L3, TEX13A, POU3F4, LOC643486, NRK, BEX3, RAB40A, TCEAL9, TCEAL5, TCEAL7, BEX4, TCEAL1, TCEAL3, BEX2, TCEAL8, BEX1, PLP1, NXF3,
LINC00630, RAB9B, TMEM31, RAB40AL, MORF4L2, H2BW4P, TCEAL4, FAM199X, GLRA4, TMSB15B, MORF4L2-AS1, ESX1, SLC25A53, H2BW1, H2BW2, ZCCHC18, LOC286437, HDX, PABPC5, TGIF2LX, POF1B, ZNF711, DACH2, CHM, COQ8A,
CDC42BPA, MIR1256, SEMA3D

Low copy number (11):
- LOC440896
- PGM5P2 (phosphoglucomutase 5 pseudogene 2)
- MTCP1 (mature T cell proliferation 1)
- CMC4 (C-X9-C motif containing 4)
- F8 (coagulation factor VIII)
- FUNDC2 (FUN14 domain containing 2)
- BRCC3 (BRCA1/BRCA2-containing complex subunit 3)
- MIR1184-3 (microRNA 1184-3)
- F8A1 (coagulation factor VIII associated 1)
- H2AB3 (H2A.B variant histone 3)
- LINC00221 (long independently transcribed non-coding RNA 221)

Set: NCI-H841
disease: carcinoma; variant small cell lung cancer (lung primary) (Cell Line Ontology, CLO_0008122)
